Organism: Homo sapiens
Source: Rat Genome Database disease ontology annotations
Evidence codes: EXP inferred from experiment

Genes annotated directly (1):
- SNCA (synuclein alpha): EXP from CTD PMID:23219665

Disease: Animal Lameness
A departure from the normal gait in animals.
Identifier: DOID:9000542
Synonyms: Animal gait disorder; Animal gait disorders; Animal lamenesses
Parent terms: is a Animal Diseases
